Curated Gene Ontology annotations of one organism
Evidence codes: IDA direct assay; IEP expression pattern; ISS sequence or structural similarity

carboxy-lyase activity (molecular function, GO:0016831)
- AlaDC (Alanine decarboxylase): enables, IDA PMID:39287621; enables, IDA PMID:30717241
- SerDC (Serine decarboxylase): enables, IDA PMID:39287621

protein homodimerization activity (molecular function, GO:0042803)
- AlaDC: enables, IDA PMID:39287621
- SerDC: enables, ISS

serine decarboxylase activity (molecular function, GO:0102705)
- SerDC: enables, IDA PMID:39287621

L-alanine catabolic process (biological process, GO:0042853)
- AlaDC: involved in, IDA PMID:39287621; involved in, IDA PMID:30717241

L-serine catabolic process (biological process, GO:0006565)
- SerDC: involved in, IDA PMID:39287621

cellular response to nitrogen starvation (biological process, GO:0006995)
- AlaDC: involved in, IEP PMID:30717241

Organism: Camellia sinensis var. sinensis
